PMC4379939 F1
Homo sapiens, Enrichr library PFOCR Pathways 2023

Study: PMC4379939
Set type: genes read from a pathway figure of a published paper
Resource: https://pfocr.wikipathways.org/

Genes (10):
- TRAF6 (TNF receptor associated factor 6)
- VAMP8 (vesicle associated membrane protein 8)
- MYD88 (MYD88 innate immune signal transduction adaptor)
- STX4 (syntaxin 4)
- VAMP3 (vesicle associated membrane protein 3)
- SNAP23 (synaptosome associated protein 23)
- TLR7 (toll like receptor 7)
- MAL (mal, T cell differentiation protein (MAL blood group))
- SEC22B (SEC22 homolog B, vesicle trafficking protein)
- STX3 (syntaxin 3)
